aggregation
Homo sapiens, Harmonizome dataset GeneRIF Biological Term Annotations

Set type: biological term
Association: gene-biological term associations from literature-supported statements describing functions of genes
Measurement: association by literature curation

Genes (459):
CNOT8, CP, ADRA2A, HSPH1, TSLP, UCHL1, SELP, STAT5B, TNPO1, CYP2C19, TBXA2R, TEAD4, MRRF, TLR3, CRP, PBX1, APOA1, GAPDH, TTR, ADGRE5, EP300, CRYBB1, FCGR2B, DVL2, PMP22,
CSNK1A1, FGG, CSF3, CRYAA, HTT, IRF1, PEAR1, GSK3B, NUB1, ITGAL, PRKCH, PTEN, TGM1, NR1I2, MANF, RNASE7, DAPK3, CDH11, SERPINE1, CCR5, PINK1, ACYP2, ARIH2, TNF, ATXN3,
PRKCA, IAPP, HSPA8, DMBT1, SCAMP5, SLC8A1, CLU, CD63, FN1, CCL5, COL6A1, CSE1L, NCAM1, P2RY1, ENTPD1, CYP2C9, CSNK2A1, ARHGEF6, APBB1, ALOX15B, ALDH3A1, DNAJB6, FBN1, PRKACA, PABPN1,
PLG, HSPA5, NFKB1, TFF2, RAB27A, ERN1, ITM2B, HSP90AA1, FAS, MAP1LC3A, SERPINA1, MDM2, ANP32A, CRYGD, AMELX, B2M, JUN, PRKAA1, ENPP4, VCAM1, TP53, HSPBP1, DNAJA3, NGFR, DNAJB8,
TRPC6, HTR3A, MMP3, PLSCR1, IL1RN, ACO2, SFTPC, NEU1, CKM, C1GALT1, TGFBI, ACHE, IL4, NFE2L2, AVPR1A, PRKCD, RAC1, ADAMTS13, F9, HP, CPA2, FOXL2, TLR2, CAPN1, AMFR,
NFKBIA, ITGB3, YES1, ATXN1, CRYBB2, PRNP, PYCARD, UBE3A, SLC4A1, CCS, PRKCB, WASF1, PIN1, GRB2, PDIA2, NTM, ERBB2, THPO, PFN2, CRYAB, KCNIP1, IL13, HSPB1, ARF6, TNRC6A,
MMP2, NBR1, INS, PTPN1, CLEC2A, ITPR1, PREX1, BAX, KNG1, AGXT, NOTCH3, TARDBP, TACR3, LY96, AKT1, TRAF2, SNCAIP, ATXN7, DNMT3B, PPARD, HTR2A, SYK, SERPINA3, VAPB, CD19,
TGM2, TNFRSF8, KIF2C, TACR1, PRKCG, TPI1, PIK3CA, LONP1, CNDP2, PMAIP1, MLPH, PANX1, UCN2, SOS1, HOXA1, FKBP1A, DNAJB1P1, ZC3H14, TAC1, LALBA, CYTH2, CRELD2, HSPB2, AGTR1, ARX,
TFEB, EFNB2, PHB1, ATP6V0A2, MS4A1, HSPA4, FHL1, SELPLG, PTAFR, FCGR2A, MIR17, P2RY12, NRG1, APOD, F11, HSPA1A, SPTLC1, MB, ATP2A2, DMD, F5, MYLK, MYD88, PRPH, APP,
GFAP, CSNK1D, DNAJB1, ADCY8, PLCB1, CD9, HSPB8, CDH1, MFGE8, TRPV1, GNAI1, EPHB1, CX3CL1, WNT3A, ALB, IGF1, VKORC1, PTK2, COCH, HRAS, ILK, SERF1A, CASP9, WASF2, TJP1,
HMOX1, MTOR, EGFR, APAF1, F11R, MYO5A, MAPK14, UXT, NME1, RS1, YARS1, ICAM1, APLP1, CDK5, APOC2, AREG, ACTA1, GALNT12, RNASE3, LCK, ITGA2B, HMBS, EPHA4, P2RY2, TLR4,
CFTR, INSR, GYS1, GIT1, DIABLO, PIK3CB, CASP8, A2M, SIAH1, DYNC1H1, CA2, GH1, FASLG, EEF1A1, HLA-A, CDK1, MPZ, PTGS1, TMSB4X, CSNK2B, TIMP4, CAMSAP1, CTNNB1, F10, RAP1B,
SIAH2, GNB3, F2, EDEM1, AGER, VWF, ATN1, BGN, PFN1, MARK1, IGK, GBA1, CD40, PSEN1, BCAM, BBC3, NOX1, SEPTIN4, OLR1, PLSCR2, PDE4D, STIM1, MLH1, F2R, F7,
VASP, FCER1A, BRCA2, SOD1, VTN, MAPT, CCL4, CTSK, SPTA1, DAO, P2RX1, FGB, GCG, CRYGS, GPHN, GP6, GNA11, SCGB1A1, DCN, RPS6KB1, SOX9, GJA1, FUS, GSN, AKT2,
EFNB1, RELA, HLA-DPB1, CRYBA1, MYOC, ARFIP2, CD40LG, ZMYND11, ORAI1, LAT, MMP1, VDAC1, PTGER3, CCL3, THBS1, SPTAN1, FGA, CLEC1B, CD81, CD82, SNCB, GP1BA, XBP1, VPS13A, PRPS1,
NAGLU, VSNL1, MT2A, RAP1GAP2, F2RL3, TGFB1, SUMO1, SELENOP, PARK7, PARVB, CALM1, RASGRP2, HSF1, CISD2, ITGB2, YWHAZ, C1GALT1C1, UTRN, PLD1, FCGR1A, MYH9, NAA15, PDPN, GLA, IGKC,
DES, GAS6, DNAJC5, MERTK, PRKN, AR, NAA10, PLA2G10, SERPINH1, MMP7, RAP1A, PON1, LGALS3, SQSTM1, RTN3, ESR1, NFATC2, BAG3, CTLA4, CDH2, REG3A, NOS3, MMP14, NCEH1, S100A6,
SNAP23, ADCY3, CDSN, VCAN, CDKN2A, SFTPD, CSK, EGLN3, OCLN, SLCO2B1, TREML1, PDIA3, ITGA2, STUB1, UBQLN2, MAPK3, IRAG1, S1PR2, F3, NEU3, CAMP, PAK1, MIR16-1, ELN, PHB2,
DCTN1, LGALS9, PRKCE, LYZ, PSMD8, CSTB, CD36, CUL3, SNCA
